Gene set: PMC10779012__F1
Species: Homo sapiens
Database: Harmonizome dataset PFOCR Pathway Figure Associations 2024
Description: Metabolism of cholesterol within an ovarian cancer cell (Pathway Figure Optical Character Recognition, )
Study: PMC10779012
Link: https://pfocr.wikipathways.org/figures/PMC10779012__F1.html
Set type: pathway
Association: protein-pathway associations extracted from figures in published literature
Measurement: association by literature curation

Genes (10):
- ABCA1 (ATP binding cassette subfamily A member 1)
- ABCG1 (ATP binding cassette subfamily G member 1)
- FDFT1 (farnesyl-diphosphate farnesyltransferase 1)
- HMGCR (3-hydroxy-3-methylglutaryl-CoA reductase)
- LCAT (lecithin-cholesterol acyltransferase)
- LDLR (low density lipoprotein receptor)
- NIN (ninein)
- PDZK1 (PDZ domain containing 1)
- SCAP (SREBF chaperone)
- SQLE (squalene epoxidase)
